Disease: Spontaneous Abortions
Species: Mus musculus
Database: Rat Genome Database disease ontology annotations
Description: Expulsion of the product of FERTILIZATION before completing the term of GESTATION and without deliberate interference.
Identifier: DOID:9003281
Synonyms: miscarriage; miscarriages; spontaneous abortion; tubal abortion; tubal abortions
Parent terms: is a Pregnancy Complications
Child terms with annotated genes: Threatened Abortion (1); Embryo Loss (21); Habitual Abortions (27)
Evidence codes: IAGP association of genotype and phenotype; IMP mutant phenotype; ISO sequence orthology

Genes annotated directly (118):
- Proc (protein C): ISO from ClinVar PMID:25741868
- F11 (coagulation factor XI): ISO PMID:25517908
- Col13a1 (collagen, type XIII, alpha 1): ISO from CTD PMID:18539642
- Tgfbi (transforming growth factor, beta induced): ISO from CTD PMID:18539642
- Inha (inhibin alpha): ISO from CTD PMID:18539642
- Fn1 (fibronectin 1): ISO from CTD PMID:18539642
- Foxred1 (FAD-dependent oxidoreductase domain containing 1): ISO from ClinVar PMID:22200994
- Sst (somatostatin): ISO from CTD PMID:18539642
- Cxcl10 (C-X-C motif chemokine ligand 10): ISO from CTD PMID:18539642
- Mmp12 (matrix metallopeptidase 12): ISO from CTD PMID:18539642
- Ceacam1 (CEA cell adhesion molecule 1): ISO from CTD PMID:18539642
- Mgp (matrix Gla protein): ISO from CTD PMID:18539642
- Tfrc (transferrin receptor): ISO from CTD PMID:18539642
- Alppl2 (alkaline phosphatase, placental-like 2): ISO from CTD PMID:18539642
- F12 (coagulation factor XII (Hageman factor)): ISO PMID:24597288
- Eftud2 (elongation factor Tu GTP binding domain containing 2): ISO PMID:32447180
- Lcn11 (lipocalin 11): ISO from CTD PMID:18539642
- Cd164 (CD164 antigen): ISO from CTD PMID:18539642
- Tgfbr1 (transforming growth factor, beta receptor I): ISO from CTD PMID:18539642
- Hsd17b1 (hydroxysteroid (17-beta) dehydrogenase 1): ISO from CTD PMID:18539642
- Crisp3 (cysteine-rich secretory protein 3): ISO from CTD PMID:18539642
- Lama4 (laminin, alpha 4): ISO from CTD PMID:18539642
- Il1b (interleukin 1 beta): ISO from CTD PMID:18539642
- Ecm1 (extracellular matrix protein 1): ISO from CTD PMID:18539642
- Chia1 (chitinase, acidic 1): ISO from CTD PMID:18539642
- Col1a1 (collagen, type I, alpha 1): ISO from CTD PMID:18539642
- Apoe (apolipoprotein E): ISO from CTD PMID:22266326
- Il20ra (interleukin 20 receptor, alpha): ISO from CTD PMID:18539642
- Col4a6 (collagen, type IV, alpha 6): ISO from CTD PMID:18539642
- Il16 (interleukin 16): ISO from CTD PMID:18539642
- Timp3 (tissue inhibitor of metalloproteinase 3): ISO from CTD PMID:18539642
- Lif (leukemia inhibitory factor): ISO from CTD PMID:18539642
- Cyp1a1 (cytochrome P450, family 1, subfamily a, polypeptide 1): ISO from CTD PMID:19022366
- Mapre3 (microtubule-associated protein, RP/EB family, member 3): ISO from CTD PMID:18539642
- Sdf2l1 (stromal cell-derived factor 2-like 1): ISO from CTD PMID:18539642
- Cd82 (CD82 antigen): ISO from CTD PMID:20075392
- Ifi35 (interferon-induced protein 35): ISO from CTD PMID:18539642
- Ahr (aryl-hydrocarbon receptor): ISO from CTD PMID:26593447
- Mmp19 (matrix metallopeptidase 19): ISO from CTD PMID:18539642
- Col6a3 (collagen, type VI, alpha 3): ISO from CTD PMID:18539642
- Cyp24a1 (cytochrome P450, family 24, subfamily a, polypeptide 1): ISO from CTD PMID:18539642
- Mmp11 (matrix metallopeptidase 11): ISO from CTD PMID:18539642
- Ace2 (angiotensin converting enzyme 2): ISO from CTD PMID:18539642
- Timp2 (tissue inhibitor of metalloproteinase 2): ISO from CTD PMID:18539642
- F3 (coagulation factor III, tissue factor): IMP PMID:12579195
- Cd7 (CD7 antigen): ISO from CTD PMID:18539642
- Igfbp3 (insulin-like growth factor binding protein 3): ISO from CTD PMID:18539642
- Ackr4 (atypical chemokine receptor 4): ISO from CTD PMID:18539642
- Col6a1 (collagen, type VI, alpha 1): ISO from CTD PMID:18539642
- Gls (glutaminase): ISO from CTD PMID:18539642
- Agtr1a (angiotensin II receptor, type 1a): ISO from CTD PMID:18539642
- Flrt3 (fibronectin leucine rich transmembrane protein 3): ISO from CTD PMID:18539642
- Igf2 (insulin-like growth factor 2): ISO from CTD PMID:18539642
- Map2 (microtubule-associated protein 2): ISO from CTD PMID:18539642
- Mmp15 (matrix metallopeptidase 15): ISO from CTD PMID:18539642
- Itgb6 (integrin beta 6): ISO from CTD PMID:18539642
- Fgf7 (fibroblast growth factor 7): ISO from CTD PMID:18539642
- Il24 (interleukin 24): ISO from CTD PMID:18539642
- Cd68 (CD68 antigen): ISO from CTD PMID:18539642
- Dhfr (dihydrofolate reductase): ISO from CTD PMID:18539642
- Il12b (interleukin 12b): ISO from CTD PMID:18539642
- Cd163 (CD163 antigen): ISO from CTD PMID:18539642
- Muc4 (mucin 4): ISO from CTD PMID:18539642
- Serpinb3d (serine (or cysteine) peptidase inhibitor, clade B (ovalbumin), member 3D): ISO from CTD PMID:18539642
- Arnt (aryl hydrocarbon receptor nuclear translocator): ISO from CTD PMID:18539642
- Igfbp6 (insulin-like growth factor binding protein 6): ISO from CTD PMID:18539642
- Igf1 (insulin-like growth factor 1): ISO from CTD PMID:18539642
- Pthlh (parathyroid hormone-like peptide): ISO from CTD PMID:18539642
- Fetub (fetuin beta): ISO from CTD PMID:18539642
- Pgf (placental growth factor): ISO from CTD PMID:18539642
- Cd226 (CD226 antigen): ISO from CTD PMID:18539642
- Emp1 (epithelial membrane protein 1): ISO from CTD PMID:18539642
- Il6 (interleukin 6): ISO from CTD PMID:18539642
- Klk10 (kallikrein related-peptidase 10): ISO from CTD PMID:18539642
- Ptgis (prostaglandin I2 (prostacyclin) synthase): ISO from CTD PMID:18539642
- Tnfsf13 (tumor necrosis factor (ligand) superfamily, member 13): ISO from CTD PMID:18539642
- Traf1 (TNF receptor-associated factor 1): ISO from CTD PMID:18539642
- Ifi44 (interferon-induced protein 44): ISO from CTD PMID:18539642
- Cd69 (CD69 antigen): ISO from CTD PMID:18539642
- Ecm2 (extracellular matrix protein 2, female organ and adipocyte specific): ISO from CTD PMID:18539642
- Mmp7 (matrix metallopeptidase 7): ISO from CTD PMID:18539642
- Itgb4 (integrin beta 4): ISO from CTD PMID:18539642
- Fst (follistatin): ISO from CTD PMID:18539642
- Ncam1 (neural cell adhesion molecule 1): ISO from CTD PMID:18539642
- Cc2d2a (coiled-coil and C2 domain containing 2A): ISO from ClinVar PMID:19777577
- Habp2 (hyaluronic acid binding protein 2): ISO from CTD PMID:18539642
- Col5a1 (collagen, type V, alpha 1): ISO from CTD PMID:18539642
- Jak2 (Janus kinase 2): ISO from CTD PMID:17989398
- Ccl5 (C-C motif chemokine ligand 5): ISO PMID:17924206
- Il5ra (interleukin 5 receptor, alpha): ISO from CTD PMID:18539642
- Cacna1a (calcium channel, voltage-dependent, P/Q type, alpha 1A subunit): ISO from ClinVar PMID:11439943
- Mbl2 (mannose-binding lectin (protein C) 2): ISO PMID:18927129
- Csrnp3 (cysteine-serine-rich nuclear protein 3): ISO from CTD PMID:18539642
- Tnr (tenascin R): ISO from CTD PMID:18539642
- Csf3 (colony stimulating factor 3 (granulocyte)): ISO from CTD PMID:18539642
- Col9a2 (collagen, type IX, alpha 2): ISO from CTD PMID:18539642
- Grcc10 (gene rich cluster, C10 gene): ISO from ClinVar PMID:25741868
- Col5a2 (collagen, type V, alpha 2): ISO from CTD PMID:18539642
- Igfbp1 (insulin-like growth factor binding protein 1): ISO from CTD PMID:18539642
- Serpinb3a (serine (or cysteine) peptidase inhibitor, clade B (ovalbumin), member 3A): ISO from CTD PMID:18539642
- Tnfsf10 (tumor necrosis factor (ligand) superfamily, member 10): ISO from CTD PMID:18539642
- Mgat2 (mannoside acetylglucosaminyltransferase 2): ISO from CTD PMID:18539642
- Cd8a (CD8 subunit alpha): ISO from CTD PMID:18539642
- Col1a2 (collagen, type I, alpha 2): ISO from CTD PMID:18539642
- Itga2 (integrin alpha 2): IAGP PMID:19321657
- F13a1 (coagulation factor XIII, A1 subunit): IMP PMID:12933578
- Prlr (prolactin receptor): ISO from CTD PMID:18539642
- Tgfb1 (transforming growth factor, beta 1): ISO from CTD PMID:18539642
- Spag5 (sperm associated antigen 5): ISO from CTD PMID:18539642
- Il11 (interleukin 11): ISO from CTD PMID:18539642
- Rbp4 (retinol binding protein 4, plasma): ISO from CTD PMID:18539642
- Il9 (interleukin 9): ISO from CTD PMID:18539642
- Pcdha3 (protocadherin alpha 3): ISO from CTD PMID:18539642
- Cd84 (CD84 antigen): ISO from CTD PMID:18539642
- P3h1 (prolyl 3-hydroxylase 1): ISO from ClinVar PMID:16199547
- Lgals3 (lectin, galactose binding, soluble 3): ISO from CTD PMID:18539642
- Igf2bp1 (insulin-like growth factor 2 mRNA binding protein 1): ISO from CTD PMID:35999615
- F2 (coagulation factor II): ISO from ClinVar PMID:10027711

Further genes annotated to more specific terms (41):
Tab2, Tle6, Cdk2, Mcph1, Slc31a1, Cbx3, Lcmt1, Vwf, Ube2n, Il18, Asic5, Ccdc68, Map3k7, Sall4, Nbas, Mir105, Plk1, Thbd, Espn, Cxcl12, Sall1, Dcdc2a, Creb5, Cdkn1a, Cenph,
Grk2, Pibf1, Foxo3, Padi6, Parg, F5, Tbc1d24, Pkhd1, Mogs, Mthfr, Anxa5, Ccnb3, Tnfrsf1a, Sycp3, Gpx4, Tbcd
